Gene list: Decreased Follicle Stimulating Hormone Level MP:0005130
Species: Mus musculus
Database: Enrichr library MGI Mammalian Phenotype Level 4 2024
Set type: genes associated with a phenotype
Resource: http://www.informatics.jax.org/

Genes (13):
Fshb, Gabrb1, Gnrh1, Gnrhr, Insm1, Lepr, Lhx3, Pitx2, Prl, Prokr2, Prop1, Sox3, Stub1
